Thickened cortex of long bones
Homo sapiens, DisGeNET, all sources

UMLS: C1840418
Class: Finding

Score 0.1 to 0.3 (6):
LIFR, LRP5, SETBP1, SOST, FAM111A, ANO5
